# PMC8554867-12885 2021 8839 MOESM2 ESM.xlsx-Table S5-Table S5 Correlation Of Upregulated Genes Table S3 With FOXM1 FPKM FOXM1

Organism: Homo sapiens
Source: Enrichr library Rummagene transcription factors
Set type: gene sets mined from supplementary tables of open-access papers
Resource: https://rummagene.com/

Genes (142):
KIF23, H3C14, GART, SNRNP35, TCF19, ATAD2, BIRC5, CENPF, RFC5, MTHFD1, CKAP5, H3C15, CDC20, SPAG5, CSE1L, CBX1, CCDC14, PFAS, HMBS, TMEM106C, TACC3, TENT4A, MAGEH1, MCM8, H2AC21,
H2BC5, H2AC25, DDX11, SKA3, MARS2, HAGHL, H2AC7, SHMT1, CHTF18, CBX5, UQCC2, UBE2C, H2BC7, CCNB2, LMNB1, NCAPD2, ARHGAP11A, H3C2, ASPM, SMIM10L1, NME4, HOXA10, H2BC13, H2BC21, ITPRIPL1,
KNSTRN, CCNA2, PHF7, BAG2, ERGIC1, FOXRED2, CKAP2L, H1-3, HADH, BSPRY, H2AC12, CCNB1, NUP155, KIF11, HELLS, UNG, BUB1, NCAPD3, PRC1, TIE1, SLC16A1, ATP5MC1, RNASEH2C, PLK1, POLD2,
DDX12P, H2BC11, KIF22, TOP2A, FANCG, CDKN3, TROAP, GBGT1, H2AC4, MRPS2, RCCD1, CENPM, CEP55, NEK2, SPC24, HMGB2, PSMA5, CLUH, NUDT15, PCYOX1L, ATP6V0E2, H2BC18, PDZD11, ASPSCR1, H2BC8,
TTF2, NCAPG, NME1, CCDC34, H2BC4, CDC25B, KIF18B, H2AC8, NOP56, KIF20A, H3C13, ID3, MOCS2, PGRMC1, TPX2, SAPCD2, PRR3, PSRC1, TMEM97, SLC25A37, TIMELESS, KIFC1, KRTCAP3, TRAP1, KNTC1,
LBR, DTYMK, SSBP1, GLB1L, HYI, DDX11L8, PRDX2, CDCA8, H2BC10, SIGMAR1, H1-5, SLC29A1, ZC3HAV1L, H2BC6, CDK4, TAF6, MKI67

Study: PMC8554867
